Organism: Homo sapiens
Source: miEAA, NPInter mature

microRNAs (5):
hsa-miR-126-3p, hsa-miR-342-3p, hsa-miR-4267, hsa-miR-4326, hsa-miR-624-3p

microRNA set: ZBTB8B
